normal growth on methylamine
Schizosaccharomyces pombe, PomBase single-locus phenotype annotations

A phenotype in which vegetative cell population growth is normal (i.e. indistinguishable from wild type) in a medium containing methylamine.

Identifier: FYPO:0001149
Synonyms: normal cell population growth in presence of methylamine; normal cell population growth on methylamine; normal vegetative cell population growth on methylamine
Parent terms: is a normal vegetative cell population growth

Genes whose perturbation gives this phenotype (1):
- ste20 (target of rapamycin complex 2 subunit ste20): ste20+ (wild_type, Overexpression, cell growth assay) PMID:10467002
